negative regulation of JNK cascade (GO:0046329)
Homo sapiens, miEAA, GO Annotations indirect mature

microRNAs (573):
hsa-let-7a-5p, hsa-let-7b-5p, hsa-let-7c-5p, hsa-miR-1-3p, hsa-miR-101-5p, hsa-miR-103a-3p, hsa-miR-106a-3p, hsa-miR-106a-5p, hsa-miR-106b-5p, hsa-miR-107, hsa-miR-10a-5p, hsa-miR-10b-3p, hsa-miR-10b-5p, hsa-miR-1199-5p, hsa-miR-1200, hsa-miR-1208, hsa-miR-122-5p, hsa-miR-1224-3p, hsa-miR-1227-5p, hsa-miR-1228-3p, hsa-miR-1236-3p, hsa-miR-1237-5p, hsa-miR-124-3p, hsa-miR-1245a, hsa-miR-1245b-5p,
hsa-miR-1247-3p, hsa-miR-1250-3p, hsa-miR-1251-5p, hsa-miR-1252-5p, hsa-miR-125a-5p, hsa-miR-125b-5p, hsa-miR-126-5p, hsa-miR-1262, hsa-miR-1266-3p, hsa-miR-127-5p, hsa-miR-1273h-5p, hsa-miR-1275, hsa-miR-1277-5p, hsa-miR-128-1-5p, hsa-miR-128-2-5p, hsa-miR-128-3p, hsa-miR-1281, hsa-miR-1287-3p, hsa-miR-129-5p, hsa-miR-1290, hsa-miR-1293, hsa-miR-1295b-3p, hsa-miR-1297, hsa-miR-1301-3p, hsa-miR-1303,
hsa-miR-1304-3p, hsa-miR-130a-3p, hsa-miR-130b-3p, hsa-miR-130b-5p, hsa-miR-1321, hsa-miR-136-5p, hsa-miR-138-5p, hsa-miR-140-5p, hsa-miR-141-5p, hsa-miR-143-5p, hsa-miR-1468-3p, hsa-miR-146a-3p, hsa-miR-146b-3p, hsa-miR-148b-5p, hsa-miR-149-3p, hsa-miR-150-5p, hsa-miR-152-5p, hsa-miR-153-5p, hsa-miR-1539, hsa-miR-15a-5p, hsa-miR-15b-5p, hsa-miR-16-1-3p, hsa-miR-16-5p, hsa-miR-17-5p, hsa-miR-181a-5p,
hsa-miR-181b-5p, hsa-miR-182-5p, hsa-miR-1827, hsa-miR-183-3p, hsa-miR-186-3p, hsa-miR-188-3p, hsa-miR-18a-3p, hsa-miR-190a-3p, hsa-miR-190a-5p, hsa-miR-190b-5p, hsa-miR-1910-3p, hsa-miR-1914-5p, hsa-miR-192-5p, hsa-miR-193b-3p, hsa-miR-193b-5p, hsa-miR-195-5p, hsa-miR-196a-5p, hsa-miR-197-3p, hsa-miR-1976, hsa-miR-19a-3p, hsa-miR-19b-3p, hsa-miR-200a-5p, hsa-miR-200b-5p, hsa-miR-202-3p, hsa-miR-203b-5p,
hsa-miR-204-5p, hsa-miR-205-3p, hsa-miR-20a-5p, hsa-miR-20b-5p, hsa-miR-21-5p, hsa-miR-211-3p, hsa-miR-211-5p, hsa-miR-2114-5p, hsa-miR-2115-5p, hsa-miR-212-5p, hsa-miR-214-5p, hsa-miR-215-5p, hsa-miR-216a-3p, hsa-miR-218-5p, hsa-miR-22-3p, hsa-miR-222-3p, hsa-miR-223-5p, hsa-miR-2277-5p, hsa-miR-2355-5p, hsa-miR-24-3p, hsa-miR-2467-3p, hsa-miR-25-5p, hsa-miR-2682-3p, hsa-miR-26a-5p, hsa-miR-26b-5p,
hsa-miR-27a-3p, hsa-miR-27b-3p, hsa-miR-28-3p, hsa-miR-29a-3p, hsa-miR-29b-3p, hsa-miR-29c-3p, hsa-miR-301a-3p, hsa-miR-301a-5p, hsa-miR-301b-3p, hsa-miR-301b-5p, hsa-miR-302a-3p, hsa-miR-302b-3p, hsa-miR-302b-5p, hsa-miR-302c-3p, hsa-miR-302c-5p, hsa-miR-302d-3p, hsa-miR-302d-5p, hsa-miR-302e, hsa-miR-3074-3p, hsa-miR-3074-5p, hsa-miR-30a-5p, hsa-miR-30b-3p, hsa-miR-30d-5p, hsa-miR-3121-3p, hsa-miR-3124-3p,
hsa-miR-3129-3p, hsa-miR-3135a, hsa-miR-3135b, hsa-miR-3140-5p, hsa-miR-3141, hsa-miR-3142, hsa-miR-3143, hsa-miR-3156-3p, hsa-miR-3160-3p, hsa-miR-3163, hsa-miR-3165, hsa-miR-3167, hsa-miR-3175, hsa-miR-3186-5p, hsa-miR-3187-3p, hsa-miR-3192-5p, hsa-miR-3193, hsa-miR-3195, hsa-miR-3199, hsa-miR-32-5p, hsa-miR-3201, hsa-miR-320a-3p, hsa-miR-320e, hsa-miR-323a-5p, hsa-miR-324-3p,
hsa-miR-324-5p, hsa-miR-329-3p, hsa-miR-329-5p, hsa-miR-335-3p, hsa-miR-335-5p, hsa-miR-340-3p, hsa-miR-34a-3p, hsa-miR-34a-5p, hsa-miR-34b-3p, hsa-miR-34c-3p, hsa-miR-3606-3p, hsa-miR-361-5p, hsa-miR-3612, hsa-miR-3614-5p, hsa-miR-3616-5p, hsa-miR-3617-3p, hsa-miR-362-3p, hsa-miR-362-5p, hsa-miR-3622b-5p, hsa-miR-363-5p, hsa-miR-3648, hsa-miR-3652, hsa-miR-365a-3p, hsa-miR-365a-5p, hsa-miR-365b-3p,
hsa-miR-365b-5p, hsa-miR-3665, hsa-miR-3666, hsa-miR-3667-3p, hsa-miR-367-5p, hsa-miR-3675-3p, hsa-miR-3681-3p, hsa-miR-3685, hsa-miR-3689a-3p, hsa-miR-3689b-3p, hsa-miR-3689c, hsa-miR-3689d, hsa-miR-3692-3p, hsa-miR-372-3p, hsa-miR-373-3p, hsa-miR-374a-3p, hsa-miR-377-5p, hsa-miR-378a-5p, hsa-miR-384, hsa-miR-3914, hsa-miR-3921, hsa-miR-3925-3p, hsa-miR-3927-5p, hsa-miR-3928-5p, hsa-miR-3929,
hsa-miR-3941, hsa-miR-3942-5p, hsa-miR-3943, hsa-miR-3944-5p, hsa-miR-3976, hsa-miR-410-3p, hsa-miR-421, hsa-miR-425-3p, hsa-miR-4252, hsa-miR-4253, hsa-miR-4257, hsa-miR-4259, hsa-miR-4260, hsa-miR-4269, hsa-miR-4270, hsa-miR-4277, hsa-miR-4279, hsa-miR-4282, hsa-miR-4284, hsa-miR-4286, hsa-miR-4289, hsa-miR-4295, hsa-miR-4297, hsa-miR-4301, hsa-miR-4303,
hsa-miR-4305, hsa-miR-4310, hsa-miR-4311, hsa-miR-4323, hsa-miR-433-5p, hsa-miR-4423-5p, hsa-miR-4430, hsa-miR-4433b-3p, hsa-miR-4435, hsa-miR-4437, hsa-miR-4441, hsa-miR-4444, hsa-miR-4446-5p, hsa-miR-4452, hsa-miR-4460, hsa-miR-4465, hsa-miR-4468, hsa-miR-4477b, hsa-miR-4478, hsa-miR-4479, hsa-miR-4483, hsa-miR-4484, hsa-miR-4487, hsa-miR-4488, hsa-miR-4495,
hsa-miR-4502, hsa-miR-4509, hsa-miR-450a-2-3p, hsa-miR-450a-5p, hsa-miR-4514, hsa-miR-4524b-3p, hsa-miR-4525, hsa-miR-4528, hsa-miR-4529-5p, hsa-miR-4534, hsa-miR-4536-5p, hsa-miR-454-3p, hsa-miR-454-5p, hsa-miR-455-3p, hsa-miR-4635, hsa-miR-4645-5p, hsa-miR-4649-3p, hsa-miR-4652-3p, hsa-miR-4652-5p, hsa-miR-4653-3p, hsa-miR-4653-5p, hsa-miR-466, hsa-miR-4665-5p, hsa-miR-4672, hsa-miR-4673,
hsa-miR-4674, hsa-miR-4677-3p, hsa-miR-4679, hsa-miR-4684-5p, hsa-miR-4692, hsa-miR-4697-5p, hsa-miR-4698, hsa-miR-4701-3p, hsa-miR-4701-5p, hsa-miR-4703-3p, hsa-miR-4703-5p, hsa-miR-4706, hsa-miR-4712-5p, hsa-miR-4722-3p, hsa-miR-4722-5p, hsa-miR-4723-5p, hsa-miR-4728-5p, hsa-miR-4731-5p, hsa-miR-4733-5p, hsa-miR-4739, hsa-miR-4742-5p, hsa-miR-4743-3p, hsa-miR-4744, hsa-miR-4747-5p, hsa-miR-4749-5p,
hsa-miR-4751, hsa-miR-4753-3p, hsa-miR-4755-3p, hsa-miR-4755-5p, hsa-miR-4756-5p, hsa-miR-4757-5p, hsa-miR-4763-5p, hsa-miR-4768-5p, hsa-miR-4786-5p, hsa-miR-4789-5p, hsa-miR-4791, hsa-miR-4795-5p, hsa-miR-483-3p, hsa-miR-483-5p, hsa-miR-484, hsa-miR-485-5p, hsa-miR-486-3p, hsa-miR-498-5p, hsa-miR-5004-3p, hsa-miR-500a-5p, hsa-miR-5010-5p, hsa-miR-5011-5p, hsa-miR-504-3p, hsa-miR-5088-3p, hsa-miR-5089-5p,
hsa-miR-510-5p, hsa-miR-511-3p, hsa-miR-512-3p, hsa-miR-513a-3p, hsa-miR-513b-5p, hsa-miR-513c-3p, hsa-miR-515-5p, hsa-miR-516a-3p, hsa-miR-516b-3p, hsa-miR-5186, hsa-miR-5193, hsa-miR-5196-3p, hsa-miR-5196-5p, hsa-miR-5197-3p, hsa-miR-519a-3p, hsa-miR-519b-3p, hsa-miR-519c-3p, hsa-miR-519d-3p, hsa-miR-519e-5p, hsa-miR-520a-3p, hsa-miR-520b-3p, hsa-miR-520c-3p, hsa-miR-520d-3p, hsa-miR-520e-3p, hsa-miR-520g-3p,
hsa-miR-520h, hsa-miR-526b-3p, hsa-miR-541-5p, hsa-miR-543, hsa-miR-548aj-5p, hsa-miR-548an, hsa-miR-548ao-5p, hsa-miR-548aw, hsa-miR-548ax, hsa-miR-548az-5p, hsa-miR-548c-3p, hsa-miR-548f-5p, hsa-miR-548g-5p, hsa-miR-548n, hsa-miR-548q, hsa-miR-548s, hsa-miR-548t-5p, hsa-miR-548x-5p, hsa-miR-552-5p, hsa-miR-5571-3p, hsa-miR-5571-5p, hsa-miR-5572, hsa-miR-558, hsa-miR-5580-3p, hsa-miR-5581-5p,
hsa-miR-5583-5p, hsa-miR-5588-3p, hsa-miR-5589-5p, hsa-miR-562, hsa-miR-5684, hsa-miR-5692a, hsa-miR-5692b, hsa-miR-5692c, hsa-miR-5694, hsa-miR-5697, hsa-miR-5698, hsa-miR-5699-5p, hsa-miR-5702, hsa-miR-571, hsa-miR-573, hsa-miR-574-3p, hsa-miR-588, hsa-miR-589-3p, hsa-miR-590-3p, hsa-miR-600, hsa-miR-603, hsa-miR-605-5p, hsa-miR-6068, hsa-miR-6072, hsa-miR-6086,
hsa-miR-614, hsa-miR-615-3p, hsa-miR-6165, hsa-miR-619-5p, hsa-miR-623, hsa-miR-625-3p, hsa-miR-625-5p, hsa-miR-629-3p, hsa-miR-640, hsa-miR-642b-5p, hsa-miR-6499-3p, hsa-miR-650, hsa-miR-6500-3p, hsa-miR-6501-5p, hsa-miR-6506-5p, hsa-miR-6508-5p, hsa-miR-6510-5p, hsa-miR-6511a-5p, hsa-miR-6513-3p, hsa-miR-6514-3p, hsa-miR-6514-5p, hsa-miR-6516-5p, hsa-miR-657, hsa-miR-659-5p, hsa-miR-660-3p,
hsa-miR-665, hsa-miR-670-3p, hsa-miR-6715b-5p, hsa-miR-6718-5p, hsa-miR-6727-3p, hsa-miR-6728-3p, hsa-miR-6731-3p, hsa-miR-6734-3p, hsa-miR-6736-5p, hsa-miR-6740-3p, hsa-miR-6741-5p, hsa-miR-6744-3p, hsa-miR-6745, hsa-miR-6746-5p, hsa-miR-6747-3p, hsa-miR-6750-3p, hsa-miR-6751-3p, hsa-miR-6751-5p, hsa-miR-6754-5p, hsa-miR-6755-3p, hsa-miR-6755-5p, hsa-miR-6756-5p, hsa-miR-6758-5p, hsa-miR-6760-3p, hsa-miR-6762-5p,
hsa-miR-6766-5p, hsa-miR-6768-3p, hsa-miR-6769a-3p, hsa-miR-6771-5p, hsa-miR-6776-3p, hsa-miR-6777-3p, hsa-miR-6777-5p, hsa-miR-6778-3p, hsa-miR-6779-5p, hsa-miR-6780a-3p, hsa-miR-6780a-5p, hsa-miR-6781-3p, hsa-miR-6782-3p, hsa-miR-6783-5p, hsa-miR-6785-5p, hsa-miR-6790-3p, hsa-miR-6791-3p, hsa-miR-6793-3p, hsa-miR-6796-3p, hsa-miR-6799-5p, hsa-miR-6803-5p, hsa-miR-6806-3p, hsa-miR-6807-5p, hsa-miR-6808-5p, hsa-miR-6813-3p,
hsa-miR-6814-5p, hsa-miR-6817-3p, hsa-miR-6818-3p, hsa-miR-6821-3p, hsa-miR-6827-3p, hsa-miR-6828-5p, hsa-miR-6829-3p, hsa-miR-6833-3p, hsa-miR-6840-3p, hsa-miR-6845-3p, hsa-miR-6845-5p, hsa-miR-6846-5p, hsa-miR-6847-3p, hsa-miR-6848-5p, hsa-miR-6851-5p, hsa-miR-6856-5p, hsa-miR-6862-5p, hsa-miR-6869-3p, hsa-miR-6870-5p, hsa-miR-6872-3p, hsa-miR-6873-3p, hsa-miR-6874-3p, hsa-miR-6875-3p, hsa-miR-6878-3p, hsa-miR-6880-5p,
hsa-miR-6883-3p, hsa-miR-6883-5p, hsa-miR-6884-3p, hsa-miR-6884-5p, hsa-miR-6889-5p, hsa-miR-6891-3p, hsa-miR-6893-5p, hsa-miR-6894-3p, hsa-miR-7106-5p, hsa-miR-7109-5p, hsa-miR-7110-3p, hsa-miR-7111-5p, hsa-miR-7151-5p, hsa-miR-7152-5p, hsa-miR-7154-3p, hsa-miR-7156-3p, hsa-miR-7157-5p, hsa-miR-7160-5p, hsa-miR-7162-5p, hsa-miR-744-3p, hsa-miR-759, hsa-miR-765, hsa-miR-766-3p, hsa-miR-767-5p, hsa-miR-769-5p,
hsa-miR-770-5p, hsa-miR-7843-3p, hsa-miR-7847-3p, hsa-miR-7856-5p, hsa-miR-7975, hsa-miR-8052, hsa-miR-8062, hsa-miR-8067, hsa-miR-8068, hsa-miR-8071, hsa-miR-8082, hsa-miR-8485, hsa-miR-876-3p, hsa-miR-876-5p, hsa-miR-877-3p, hsa-miR-922, hsa-miR-92a-3p, hsa-miR-92b-3p, hsa-miR-93-5p, hsa-miR-940, hsa-miR-942-5p, hsa-miR-95-5p, hsa-miR-98-5p
